Relations of Homo sapiens CDRT15P3 in MSigDB transcription factor motif sets, through Pathway Commons

CDRT15P3 has its expression controlled by TCF3.